# protein oxidation

Organism: Homo sapiens
Source: Harmonizome dataset GO Biological Process Annotations 2015
Set type: biological process

The modification of a protein amino acid by oxidation. (Gene Ontology, GO_0018158)

Genes (7):
APOA1, APOA2, GPX1, PARK7, PRDX3, TRABD2A, TRABD2B

Link: http://amigo.geneontology.org/amigo/term/GO:0018158
